# chondroitin sulfate biosynthetic process (GO:0030206)

Organism: Caenorhabditis elegans
Source: WormEnrichr library GO Biological Process GeneRIF Predicted zscore
Set type: genes predicted for the term from their co-expression with genes already linked to it

Genes (200):
abi-1, acly-2, acs-13, acs-19, apx-1, bath-40, C01F1.6, C06A1.4, C14B1.7, C16C10.1, C27C7.1, C27D9.1, C50E3.11, C50E3.5, car-1, cbd-1, cdc-48.1, ced-3, cept-2, cey-2, cey-3, cgh-1, chl-1, chs-1, cpar-1,
cpb-3, cpg-3, cpn-1, ctns-1, cye-1, cyld-1, cyn-7, cyp-31A2, cyp-31A3, cyp-31A5, D1044.6, dab-1, daf-18, dagl-2, daz-1, deps-1, dgtr-1, dpf-5, dro-1, egg-1, egg-2, egg-3, egg-4, egg-5, egg-6,
elli-1, ent-5, F19B10.5, F31F6.1, F31F6.2, F31F6.3, F33E11.2, F43D2.2, F54D11.3, F54E12.2, F55A11.7, F56C9.6, gfat-1, gfat-2, gla-3, gld-1, gld-3, gldi-2, gldi-5, glh-2, gln-5, glp-1, gpd-1, gyg-2, H04D03.2,
hmg-12, hop-1, hpo-40, hrde-1, hxk-1, ife-3, ima-1, ima-2, inpp-4B, inx-22, K04C1.5, K11H3.4, K11H3.8, K12D12.5, kca-1, lin-41, lotr-1, lst-4, maph-1.2, marc-3, meg-1, mei-2, memi-1, memi-2, memi-3,
mex-1, mex-5, mip-1, mip-2, mre-11, mrp-4, mrp-7, msh-6, nefr-1, neg-1, nemp-1, nos-1, npp-9, nprl-3, ntl-2.2, ogr-2, oma-2, oops-1, orc-1, osta-3, par-3, parp-1, perm-1, pgap-1, pipp-4P,
plk-3, pod-1, ppm-1.A, ptc-1, ptr-2, puf-10, puf-11, puf-3, puf-5, puf-6, puf-7, puf-8, pup-2, pygl-1, R04D3.3, R07B7.2, R119.1, rad-54.L, rde-3, rev-3, rga-3, rme-2, rml-1, rnp-8, rpn-1,
rskn-1, samp-1, scav-2, slfl-5, snpc-1.2, sqv-1, sqv-2, sqv-4, sqv-5, T01C3.3, T07C4.3, T09F3.2, T19B4.5, T22D1.5, T23B12.6, T24D1.3, tcc-1, tdc-1, trcs-1, uba-1, ubxn-6, ufd-3, usip-1, usp-4, vacl-14,
vha-7, vit-5, W05F2.3, W05F2.6, W06B4.1, W08F4.3, wago-1, wago-4, wdr-5.3, wee-1.3, xnd-1, Y48G1BL.5, Y49G5B.1, Y54F10AM.11, Y56A3A.16, Y57A10A.31, Y59A8B.21, Y65A5A.2, Y75B12B.1, zif-1, zipt-7.1, ZK616.5, ZK637.6, zwl-1, zyg-11
